Organism: Canis lupus familiaris
Source: Gene Ontology annotations
Aspect: biological process
Evidence codes: IBA biological aspect of ancestor; IEA electronic annotation

Genes annotated directly (4):
- FBH1 (F-box DNA helicase 1): involved in, IEA
- HROB (homologous recombination factor with OB-fold): involved in, IEA
- RHNO1 (RAD9-HUS1-RAD1 interacting nuclear orphan 1): involved in, IBA; IEA
- ZGRF1 (zinc finger GRF-type containing 1): involved in, IEA

Further genes annotated to more specific terms (101):
A0A8I3NBB6, A0A8I3Q3D9, ANKLE1, AP5S1, AP5Z1, ASTE1, ATM, AUNIP, BLM, BRCA1, BRD9, CDC45, CDC7, CHD4, DMC1, ERCC4, EXD2, FANCB, FANCM, GEN1, GINS2, GINS4, HELLS, HELQ, HTATSF1,
HUS1, INIP, INO80, INTS3, KAT5, LOC119877459, MBTD1, MCM2, MCM3, MCM4, MCM5, MCM6, MCM7, MCM8, MCM9, MCMDC2, MEIOB, MMS22L, MRE11, MUS81, NABP1, NABP2, NBN, NIPBL, NSMCE1,
NSMCE2, NUCKS1, PALB2, POLL, POLN, POLQ, PPP4C, PSMD14, RAD21, RAD21L1, RAD50, RAD51, RAD51AP1, RAD51B, RAD51C, RAD51D, RAD52, RAD54B, RAD54L, RBBP8, RECQL, RECQL4, RECQL5, REV3L, RFWD3,
RMI2, RNF138, RNF169, RPA2, RPA3, SAMHD1, SEM1, SFR1, SLX1A, SLX4, SMC5, SMC6, SPIDR, SWI5, SWSAP1, TONSL, TOP3A, TOPBP1, WDR48, WRN, XRCC2, XRCC3, YY1, ZFYVE26, ZMYND8,
ZSWIM7

GO term: recombinational repair
A DNA repair process that involves the exchange, reciprocal or nonreciprocal, of genetic material between the broken DNA molecule and a homologous DNA region.
Identifier: GO:0000725
Parent terms: is a DNA repair; is a DNA recombination
Child terms with annotated genes: double-strand break repair via homologous recombination (102); recombinational interstrand cross-link repair (1); mitochondrial double-strand break repair via homologous recombination (1)
